# intracellular oxygen homeostasis

Organism: Sus scrofa
Source: Gene Ontology annotations
Aspect: biological process
Evidence codes: IBA biological aspect of ancestor; IEA electronic annotation

A homeostatic process involved in the maintenance of a steady state level of oxygen within a cell.

Genes annotated directly (2):
- HIF1A (hypoxia inducible factor 1 subunit alpha): involved in, IBA; IEA
- HIF3A (hypoxia inducible factor 3 subunit alpha): involved in, IBA

Genes annotated directly: involved in, IEA (4):
- AQP11 (aquaporin 11)
- CIAO3 (cytosolic iron-sulfur assembly component 3)
- EGLN1 (egl-9 family hypoxia inducible factor 1)
- SOD2 (superoxide dismutase 2)

Identifier: GO:0032364
Synonyms: cellular oxygen homeostasis
Parent terms: is a intracellular chemical homeostasis
